Organism: Danio rerio
Source: ZFIN single-gene phenotypes, by affected structure or process
Aspect: biological process

Genes whose perturbation gives this phenotype (1):
- nbeal2 (neurobeachin-like 2): (disrupted) la2Tg + MO1-nbeal2 ZDB-PUB-110719-42

Phenotype: platelet formation
The process in which platelets bud from long processes extended by megakaryocytes.
Identifier: GO:0030220
Synonyms: platelet extrusion
Parent terms: is a myeloid cell differentiation; is a anatomical structure formation involved in morphogenesis; part of platelet morphogenesis
